Kcnab3
Mus musculus, miEAA, miRTarBase mature

microRNAs (2):
mmu-miR-19b-3p mmu-miR-7b-5p
